GO term: natural killer cell differentiation
Species: Mus musculus
Database: Gene Ontology annotations
Description: The process in which a relatively unspecialized cell acquires the specialized features of a natural killer cell.
Identifier: GO:0001779
Synonyms: NK cell differentiation
Parent terms: is a lymphocyte differentiation; is a natural killer cell activation
Aspect: biological process
Evidence codes: IBA biological aspect of ancestor; IEA electronic annotation; IGI genetic interaction; IMP mutant phenotype; ISO sequence orthology

Genes annotated directly (23):
- Tox (thymocyte selection-associated high mobility group box): involved in, IEA; ISO
- Sp3 (trans-acting transcription factor 3): acts upstream of or within, IMP PMID:12676787
- Kctd9 (potassium channel tetramerisation domain containing 9): acts upstream of or within, IMP PMID:31024568
- Tusc2 (tumor suppressor 2, mitochondrial calcium regulator): acts upstream of or within, IGI with Il15 (results in acquisition of features of natural killer cell) PMID:17318811; IMP (occurs in liver; results in acquisition of features of natural killer cell) PMID:17318811; IMP (occurs in spleen; results in acquisition of features of natural killer cell) PMID:17318811; IMP (occurs in bone marrow; results in acquisition of features of natural killer cell) PMID:17318811
- Ikzf1 (IKAROS family zinc finger 1): acts upstream of or within, IMP PMID:7923373
- Slamf6 (SLAM family member 6): involved in, IMP PMID:18031695
- Ptprc (protein tyrosine phosphatase receptor type C): involved in, IMP (occurs in small intestine; occurs in large intestine) PMID:15557316
- Stat5b (signal transducer and activator of transcription 5B): acts upstream of or within, IGI with Stat5a PMID:10072077
- Mertk (MER proto-oncogene tyrosine kinase): acts upstream of or within, IGI with Tyro3 (results in acquisition of features of natural killer cell) PMID:16751775; IGI with Axl (results in acquisition of features of natural killer cell) PMID:16751775 | involved in, IEA
- Zfp683 (zinc finger protein 683): acts upstream of or within, IMP (occurs in thymus; results in acquisition of features of mature NK T cell) PMID:22885984
- Hectd1 (HECT domain E3 ubiquitin protein ligase 1): acts upstream of or within, IMP (occurs in decidua) PMID:24855001
- Stat5a (signal transducer and activator of transcription 5A): acts upstream of or within, IGI with Stat5b PMID:10072077
- Tyro3 (TYRO3 protein tyrosine kinase 3): acts upstream of or within, IGI with Axl (results in acquisition of features of natural killer cell) PMID:16751775; IGI with Mertk (results in acquisition of features of natural killer cell) PMID:16751775 | involved in, IEA
- Axl (AXL receptor tyrosine kinase): acts upstream of or within, IGI with Tyro3 (results in acquisition of features of natural killer cell) PMID:16751775; IGI with Mertk (results in acquisition of features of natural killer cell) PMID:16751775 | involved in, IBA; IEA
- Kat7 (K(lysine) acetyltransferase 7): involved in, IMP PMID:27733580
- Il11ra1 (interleukin 11 receptor subunit alpha 1): acts upstream of or within, IMP (occurs in uterus; results in acquisition of features of natural killer cell) PMID:15499555
- Slamf1 (signaling lymphocytic activation molecule family member 1): involved in, IMP PMID:18031695
- Pbx1 (pre B cell leukemia homeobox 1): involved in, IMP PMID:32190943
- Id2 (inhibitor of DNA binding 2): acts upstream of or within, IGI with Tcf3 (occurs in bone marrow; results in acquisition of features of mature natural killer cell) PMID:17452521; IMP (occurs in spleen; results in acquisition of features of mature natural killer cell) PMID:17452521; IMP (occurs in bone marrow; results in acquisition of features of mature natural killer cell) PMID:17452521
- Flt3l (FMS-like tyrosine kinase 3 ligand): involved in, IMP PMID:38701783
- Nfil3 (nuclear factor, interleukin 3, regulated): involved in, IMP PMID:32190943
- Rabl3 (RAB, member RAS oncogene family-like 3): involved in, IMP PMID:32220963
- Tcf3 (transcription factor 3): acts upstream of or within, IGI with Id2 (occurs in bone marrow; results in acquisition of features of mature natural killer cell) PMID:17452521
